# hepoxilin-epoxide hydrolase activity (GO:0047977)

Organism: Homo sapiens
Source: miEAA, GO Annotations indirect mature

microRNAs (2):
- hsa-miR-195-5p
- hsa-miR-185-5p
